Set: purine ribonucleoside metabolic process
Species: Homo sapiens
Database: Harmonizome dataset GO Biological Process Annotations 2015
Description: The chemical reactions and pathways involving any ribonucleoside, a nucleoside in which purine base is linked to a ribose (beta-D-ribofuranose) molecule. (Gene Ontology, GO_0046128)
Link: http://amigo.geneontology.org/amigo/term/GO:0046128
Set type: biological process

Genes (156):
ACACA, ACACB, ACLY, ACOT7, ACP3, ADA, ADA2, ADCYAP1, ADK, ADSL, ADSS1, ADSS2, AHCY, AHCYL1, AHCYL2, AK1, AK2, AK3, AK5, AK9, ALDOA, AMD1, AMPD3, APIP, APRT,
ATP5F1A, ATP5F1B, ATP5F1C, ATP5F1D, ATP5F1E, ATP5MC1, ATP5MC2, ATP5MC3, ATP5ME, ATP5MF, ATP5MG, ATP5MGL, ATP5PB, ATP5PD, ATP5PF, ATP5PO, ATP6V0A1, ATP6V0A2, ATP6V0A4, ATP6V1A, ATP6V1B1, ATP6V1B2, ATP7A, BAD, BHMT,
BHMT2, BPNT1, CHCHD10, COASY, CROT, CTNS, DCAKD, DGUOK, DMAC2L, DNMT3A, DNMT3B, ENPP1, ENPP4, ENTPD5, FIGNL1, FXN, GMPR2, GMPS, GNMT, GUK1, HMGCR, HPRT1, IMPDH1, IMPDH2, LDHC,
MAPDA, MAT1A, MAT2A, MAT2B, MCCC2, MCEE, MLYCD, MRI1, MSH2, MT-ATP6, MT-ATP8, MT-CO1, MTAP, MTHFR, MTO1, NADK, NDUFS1, NIPSNAP2, NME1, NME3, NME4, NME5, NME6, NME7, NME8,
NME9, NSF, NT5C1A, NT5C2, NT5C3A, NT5E, NUDT18, NUDT7, NUDT9, OCLN, OSGEP, OSGEPL1, PANK1, PANK2, PANK3, PANK4, PAPSS1, PAPSS2, PDE6A, PDE6B, PKLR, PNP, PPCDC, PPCS, PRKAG2,
PRPS2, PRTFDC1, PTGDR, RP2, SLC25A13, SLC25A25, SLC26A1, SLC26A2, SLC35B2, SLC35B3, STOML2, SULT1A1, SULT1A2, SULT1B1, SULT1C2, SULT1C4, SULT1E1, SULT2A1, SULT2B1, SULT4A1, SURF1, TCIRG1, TEFM, TGFB1, TP53RK,
TRMT61B, UQCRB, UQCRC1, UQCRC2, UQCRH, VPS9D1
